Organism: Homo sapiens
Source: MSigDB 2026.2.Hs, GO biological process

Members (207):
ABCA1, BECN1, ATG2B, VPS54, RNF5, ATG9B, RUFY4, SMURF1, RAB14, PI4KB, RAB43, BCAS3, MTMR3, LAPTM4B, GRN, ATG13, STX17, AP5S1, GNPTAB, ATG12, HPS1, CREG1, RAB33A, PIP4K2A, LYST,
RAB34, CHMP4A, OSBPL10, C9orf72, LRSAM1, RETREG3, RAB7B, ATG4A, CHMP3, HOOK3, ZFYVE26, ARFIP2, BNIP3, WIPI1, SNX30, MBTPS1, TMEM106B, ATG9A, MTM1, TFEB, PHF23, PLA2G5, GAA, ATG10, LAMTOR1,
BAG3, SEC22B, VPS4A, CHMP5, CLVS2, USP33, VPS11, STING1, TBC1D12, MTOR, RETREG2, AP5M1, TMEM63A, CHMP2B, TPP1, NUPR1, ATG7, WDR45B, CLN5, LRBA, FEZ2, PIKFYVE, ATG4B, ATG14, SRPX,
RAB1A, ATG4C, FEZ1, CLVS1, SPG11, SNX7, LYSET, CORO1A, SH3GLB1, NAGPA, FNIP1, ATG3, MOAP1, VPS35, TOM1, WDR45, SNX4, ATG2A, CHMP7, STX12, AP5B1, ATP10B, RETREG1, PIP4K2B, ATF2,
CLN3, RAB33B, SCFD1, VIPAS39, MFN2, CHMP2A, ATG5, RAB23, RAB19, HPS4, IFT20, TRAF6, OSBPL9, FLCN, RAB39A, ELAVL1, VMP1, MCOLN1, CHMP4C, SCARB2, CHMP1B, ULK2, GABARAP, SYT7, AP5Z1,
GABARAPL1, IFT88, ATG4D, AKTIP, UBQLN1, ANXA2, NPR2, NDP, IRGM, VPS18, ATP2A2, CHMP6, RAB20, ULK1, TP53INP2, TMEM39A, AP4M1, WIPI2, PIK3C3, RAB1B, HOOK2, TBC1D14, ARL8B, MYO7A, GBA1,
RAB5A, ULK3, LRRK2, MFSD8, TMEM41B, RAB3GAP1, VPS39, ATG101, VPS4B, MAP1LC3C, PPP3CB, UBQLN2, HOOK1, SMCR8, TCIRG1, RAB1C, ACP2, ATP13A2, CHEK2, VPS33B, PIP4K2C, CHMP1A, YKT6, ATM, ARF5,
EMC6, BECN2, TRIM32, RAB3GAP2, PDZD8, RAB7A, PINK1, GABARAPL2, MAP1LC3B2, MAP1LC3A, IRGQ, ATG16L1, TFE3, TP53INP1, RALB, ARSB, DNAJC16, GABARAPL3, SNX18, RB1CC1, OSBPL11, TPCN2, PACS2, VPS16, MAP1LC3B,
AMBRA1, TMEM175, ZKSCAN3, STBD1, FHIP1B, CHMP4B, ELAPOR1

Set: GOBP_VACUOLE_ORGANIZATION
vacuole organization
Exact source: GO:0007033
